epiphyseal dysplasia, multiple, 2
Homo sapiens, GenCC gene-disease validity submissions

Identifier: MONDO:0010844

Genes (1):
- COL9A2 (collagen type IX alpha 2 chain): strong (autosomal dominant, Labcorp Genetics (formerly Invitae)) PMID:10364514 PMID:11968079; definitive (autosomal dominant, G2P) PMID:8528240 PMID:10364514
